GO term: diacylglycerol-dependent serine/threonine kinase activity
Species: Caenorhabditis elegans
Database: Gene Ontology annotations
Description: Catalysis of the reaction: ATP + a protein = ADP + a phosphoprotein. This reaction requires diacylglycerol.
Identifier: GO:0004697
Synonyms: diacylglycerol-activated phospholipid-dependent PKC activity; diacylglycerol-activated phospholipid-dependent protein kinase C activity; PKC activity
Parent terms: is a protein serine/threonine kinase activity
Child terms with annotated genes: calcium,diacylglycerol-dependent serine/threonine kinase activity (1)
Aspect: molecular function
Evidence codes: IDA direct assay; IEA electronic annotation

Genes annotated directly (2):
- pkc-1 (Protein kinase C;Protein kinase C-like 1B): enables, IDA PMID:17728253; IEA
- pkc-2 (Protein kinase C;Protein kinase C-like 2): enables, IDA PMID:17728253; IEA

Genes annotated directly: enables, IEA (5):
dkf-2, pkn-1, pkc-3, tpa-1, dkf-1
